# regulation of RNA export from nucleus

Organism: Homo sapiens
Source: miEAA, miRPathDB GO Biological process mature

microRNAs (1):
hsa-miR-615-3p
